Organism: Homo sapiens
Source: Probes & Drugs

Targets (4):
- PAK1 (p21 (RAC1) activated kinase 1): inhibitor; biochemical pActivity 7.66; cellular pActivity 6.65
- PAK2 (p21 (RAC1) activated kinase 2): biochemical pActivity 7.32
- PAK4 (p21 (RAC1) activated kinase 4): inhibitor; biochemical pActivity 5.62
- PKN1 (protein kinase N1): biochemical pActivity 7.64

Compound: FRAX1036
